# GO0017134 fibroblast growth factor binding

Organism: Rattus norvegicus
Source: miEAA, miRWalk GO mature

microRNAs (2):
rno-miR-214-3p, rno-miR-494-3p
